Gene set: CLOCK
Organism: Homo sapiens
Source: Harmonizome dataset ChEA Transcription Factor Targets
Set type: transcription factor
Association: target gene-transcription factor associations from low-throughput or high-throughput transcription factor functional studies
Measurement: association by data aggregation
clock circadian regulator. The protein encoded by this gene plays a central role in the regulation of circadian rhythms. The protein encodes a transcription factor of the basic helix-loop-helix (bHLH) family and contains DNA binding histone acetyltransferase activity. The encoded protein forms a heterodimer with ARNTL (BMAL1) that binds E-box enhancer elements upstream of Period (PER1, PER2, PER3) and Cryptochrome (CRY1, CRY2) genes and activates transcription of these genes. PER and CRY proteins heterodimerize and repress their own transcription by interacting in a feedback loop with CLOCK/ARNTL complexes. Polymorphisms in this gene may be associated with behavioral changes in certain populations and with obesity and metabolic syndrome. Alternative splicing results in multiple transcript variants. [provided by RefSeq, Jan 2014] (NCBI Entrez Gene Database, 9575)
Link: http://www.ncbi.nlm.nih.gov/gene/9575

Genes (405):
SLC7A6, SMAD6, PARN, F11R, DPEP1, BEX1, AUTS2, KRAS, SNTA1, SDC2, HSP90AB1, NR2F2, S100A10, SOX12, SULT1A1, EIF1, DAZAP2, SF3B1, COL4A2, SLC22A5, CLPX, PSMD11, SEMA4A, CSNK1A1, TMSB10,
HSP90AA1, EFHD1, MGST3, MVD, ACOT1, G0S2, AK2, MKNK2, STT3B, PTPRG, ANXA2, ATP1A2, RAB34, MFSD1, B4GALT6, PDHB, PJA1, GPT2, SP3, H1-0, DNAJB9, DAPK1, CAVIN3, EIF5, TSPAN6,
INTS8, SLC39A6, EDF1, USP10, PDXK, ADAM17, CYB5B, SH3BP5, CDK5RAP3, MEF2A, DCTN2, STAT3, BSN, ZFR, TNS2, MTSS1, NCAM1, CES3, TCAP, COL13A1, PTPN1, RSAD2, MCL1, MLXIP, DAB2IP,
PTDSS2, SRSF3, FOS, PXMP2, DGAT2, PLAT, NDUFB10, PTPN2, CYGB, HES6, GADD45A, PDIA4, NOCT, TSC22D3, PDRG1, SNX4, BTF3L4, CDK2AP1, TUBB2A, NIPSNAP1, LASP1, PCK1, ID1, ATP6V1D, RIOX2,
RORC, ADAM19, MORF4L2, INTS6, BNIP3L, ZIM2, COL4A1, SLC44A2, PABPN1, UBAP2L, DDIT4, THBD, FUT8, DALRD3, CALM2, PPID, PTPRS, UBE2H, PPP1R3C, RGS2, LMNA, PER1, CLDN5, CYS1, MYL9,
IRF6, TEX261, PDIA6, MARVELD1, FUS, DNAJB6, PITPNM1, PLA2G7, PGRMC1, TMEM33, TARDBP, NPR3, PTK2, TMEM86A, TEF, TLE4, TIMP3, SPSB1, SF1, ATP2A2, H6PD, MIDN, SCARB1, COL18A1, IDI1,
CHD6, MAPK14, BCL6, SNRK, SLC25A30, GADD45B, ADAMTSL4, SERPINE1, KDELR3, SERINC1, RRAD, H3-3B, ERBB3, ALAS1, PDK1, AKT1, PPARGC1B, YPEL3, CKB, SLC25A29, WDR6, FABP7, CDKN1B, PRPS1, ANP32A,
FLCN, USP3, COQ10B, FKBP5, LAPTM4B, TOMM20, HSP90B1, TRIB2, DGAT1, CLIP1, H2BC4, FGF1, CCT5, XPO7, TBC1D20, RDH11, DDX3X, ANKRD46, ACTB, ELAVL1, INMT, COL6A1, UBE2G1, AQP1, ETF1,
PHLDB1, SUMO1, SNX5, PRDX2, MTARC2, ITPR1, RUNX2, RHOBTB2, SLC25A5, GTF2IRD1, FBXW7, SPRED2, CHCHD7, DHRS3, PFKP, PLPP3, CEP350, AMD1, MTDH, ADIPOR2, CD82, CALD1, ABCA1, CALR, SIX3,
NAP1L1, PDCD4, RPN2, FMO2, HSPE1, NET1, TRAK1, NHERF2, DYNLL1, ACSL5, CXCL12, CIRBP, TGM2, GSTA3, BAZ1B, PPP1R15B, SGPL1, DUSP1, KCNMA1, HRH1, LPIN1, MARCKS, TBCEL, FUBP1, ANGPTL2,
UBC, CLU, RBM3, XBP1, LITAF, NDEL1, PCBP2, PER3, ZMYM6, NSDHL, TPD52L2, DUSP19, ARSA, DNAJA4, EIF4B, PTGER3, CCDC28B, ABCC5, CCDC12, ABHD6, CX3CL1, DBP, SERPINH1, ACTN1, VCL,
EGR1, DPP7, STK24, NR4A1, FBXO21, SRSF6, BMAL1, CLOCK, PLD1, SLC16A1, PER2, LSS, PTGES3, CARHSP1, UQCRC2, IVNS1ABP, NHSL1, EEF2, YWHAZ, SASH1, OGA, C1QTNF1, ST13, NECTIN3, TOB2,
CEBPA, NFKBIA, H2AC25, CHKA, SLC25A17, HSPA5, TFRC, SRSF2, TUBA1A, FKBP4, NAB1, DNAJB1, ATP1B3, MARK3, ANGPTL4, NUCLEOLIN, HSPD1, ELN, HLF, DAB2, MYH9, USP2, SPON2, DNAJB4, CEBPB,
PMVK, AKAP1, HMGB3, GNL3, DENND2B, OSBPL9, EPHX1, CDKN1A, AVPR1A, SRSF5, THRAP3, ZNRF2, TSC22D1, HERPUD1, SLC6A6, XRN2, NPAS2, KRTCAP2, AQR, CCT3, SLC2A4, PFKFB3, MANF, PNPLA3, BHLHE40,
DIO2, MAPK1, HEXIM1, MAF1, H1-2, ENPEP, IGFBP4, AK3, PSMD4, ACTC1, LOXL1, SSR1, VAMP3, LMO4, MMP14, PRP4K, BICD2, BCL2, PDCD6IP, CEACAM1, MRAP, ACLY, FCGRT, BRI3, NPC1,
STMN2, COMT, STX6, SLC25A25, MAP3K6, CYB5R3, FSCN1, NEDD9, TLE3, PIM1, BNIP2, NHERF1, ZFP36L1, RASD1, TARS1, AQP4, PSMA6, ACKR3, OSBPL11, CCNG2, PIM3, BCLAF1, MED28, ITGA6, FMO1,
ATF4, ZFAND6, XDH, COL5A3, TRUB2
